# SOX5 (SRY-box transcription factor 5)

Organism: Homo sapiens
Source: RegNetwork

Targets (6):
- SMAD1 (SMAD family member 1)
- SMAD5 (SMAD family member 5)
- SMAD7 (SMAD family member 7)
- SOX5 (SRY-box transcription factor 5)
- SOX6 (SRY-box transcription factor 6)
- SPAG6 (sperm associated antigen 6)
